Organism: Homo sapiens
Source: Blood transcription modules (Li and others, 2014)

Genes (9):
TSPAN5, SV2A, LAG3, GPR19, NDFIP2, CCDC167, ADGRG5, F2R, TMEM200A

Module: CD4 T cell surface signature Th1-stimulated (S6)
